# transport vesicle

Organism: Rattus norvegicus
Source: Gene Ontology annotations
Aspect: cellular component
Further genes annotated only to more specific terms: 431
Evidence codes: IBA biological aspect of ancestor; IDA direct assay; IEA electronic annotation; ISO sequence orthology; ISS sequence or structural similarity

Any of the vesicles of the constitutive secretory pathway, which carry cargo from the endoplasmic reticulum to the Golgi, between Golgi cisternae, from the Golgi to the ER (retrograde transport) or to destinations within or outside the cell.

Genes annotated directly (7):
- Rab11a (RAB11a, member RAS oncogene family): is active in, IBA
- Azin2 (antizyme inhibitor 2): located in, ISS; ISO
- Nrsn1 (neurensin 1): is active in, IBA | located in, IEA
- Ap1ar (adaptor-related protein complex 1 associated regulatory protein): is active in, IBA | located in, IEA; ISO
- Kcnq1 (potassium voltage-gated channel subfamily Q member 1): is active in, ISO
- Bloc1s6 (biogenesis of lysosomal organelles complex 1 subunit 6): is active in, IBA | located in, ISS; IEA
- Chp1 (calcineurin-like EF-hand protein 1): located in, IDA PMID:8626580

Genes annotated directly: located in, IEA (23):
Spx, Nptx1, Cpa3, Myrip, Cdk16, Chga, Wfs1, Tor1a, Exoc3l1, Vgf, Ceacam1, Pcsk2, Nts, Hck, Cpe, Oxt, Avp, Scg3, Septin4, Pcsk1, Apold1, Rab3a, Il33

Genes annotated directly: located in, IEA; ISO (12):
Yipf2, Sspn, Galnt15, Bloc1s5, Fgfrl1, Atp13a2, Yipf3, Nrsn2, Ankrd27, Bgn, Erg28, Crispld2

Genes annotated directly: located in, ISO (16):
C1qtnf5 Bloc1s3 Cav2 Vamp7 Plekhf2 Exoc4 Nmnat2 Yipf1 Fgfr3 Laptm5 Syt13 Cnst Aph1b Tmem168 Fgfr4 Ap1g2

Identifier: GO:0030133
Synonyms: constitutive secretory pathway transport vesicle
Parent terms: is a cytoplasmic vesicle; part of endomembrane system
Child terms with annotated genes: trans-Golgi network transport vesicle (38); COPI-coated Golgi to ER transport vesicle (2); transport vesicle membrane (264); exocytic vesicle (359); piccolo-bassoon transport vesicle (2)
